Phenotype: shortened PR interval
Species: Mus musculus
Database: Mouse Genome Informatics, Mammalian Phenotype annotations of single-gene genotypes
Description: decrease in the length of time between the beginning of atrial depolarization and the beginning of ventricular depolarization, measured by the interval from the beginning of the P wave to the beginning of the QRS complex
Identifier: MP:0010511
Synonyms: decreased PR interval; reduced PR interval
Parent terms: is a abnormal PR interval

Genes whose perturbation gives this phenotype (22):
- Sorbs2 (sorbin and SH3 domain containing 2): Sorbs2<tm1.1(KOMP)Mbp>/Sorbs2<tm1.1(KOMP)Mbp>
- Cldn19 (claudin 19): Cldn19<tm1.1(KOMP)Vlcg>/Cldn19<tm1.1(KOMP)Vlcg>
- Mrgprd (MAS-related GPR, member D): Mrgprd<tm1b(EUCOMM)Hmgu>/Mrgprd<tm1b(EUCOMM)Hmgu>
- Dnaaf1 (dynein, axonemal assembly factor 1): Dnaaf1<em1(IMPC)J>/Dnaaf1<+>
- Tmem256 (transmembrane protein 256): Tmem256<tm1.1(KOMP)Vlcg>/Tmem256<tm1.1(KOMP)Vlcg>
- Gipc3 (GIPC PDZ domain containing family, member 3): Gipc3<tm1b(KOMP)Wtsi>/Gipc3<tm1b(KOMP)Wtsi>
- Gpalpp1 (GPALPP motifs containing 1): Gpalpp1<em1(IMPC)Hmgu>/Gpalpp1<em1(IMPC)Hmgu>
- Elmod1 (ELMO/CED-12 domain containing 1): Elmod1<tm1b(EUCOMM)Hmgu>/Elmod1<tm1b(EUCOMM)Hmgu>
- Drc11 (dynein regulatory complex subunit 11): Iqca1<em1(IMPC)J>/Iqca1<em1(IMPC)J>
- Cyp4b1 (cytochrome P450, family 4, subfamily b, polypeptide 1): Cyp4b1<tm1b(KOMP)Wtsi>/Cyp4b1<tm1b(KOMP)Wtsi>
- Hnrnpa1 (heterogeneous nuclear ribonucleoprotein A1): Hnrnpa1<tm1.1Cyf>/Hnrnpa1<+> PMID:28077597
- Gnl1 (guanine nucleotide binding protein-like 1): Gnl1<em1(IMPC)Tcp>/Gnl1<em1(IMPC)Tcp>
- Kel (Kell metallo-endopeptidase): Kel<tm1Slee>/Kel<tm1Slee> PMID:19544475
- Cldn12 (claudin 12): Cldn12<tm1.1(KOMP)Vlcg>/Cldn12<tm1.1(KOMP)Vlcg> PMID:31511021
- Gjd3 (gap junction protein, delta 3): Gjd3<tm2.1Kwi>/Gjd3<tm2.1Kwi> PMID:22982984
- Fnip1 (folliculin interacting protein 1): Fnip1<m1Btlr>/Fnip1<m1Btlr> PMID:27303042
- Gpbp1 (GC-rich promoter binding protein 1): Gpbp1<tm1b(EUCOMM)Wtsi>/Gpbp1<+>
- Tbx3 (T-box 3): Tbx3<tm2.1Moon>/Tbx3<tm2.1Moon> PMID:22203979
- Scn5a (sodium channel, voltage-gated, type V, alpha): Scn5a<tm2.1(SCN5A)Rdn>/Scn5a<tm2.1(SCN5A)Rdn> PMID:21566215
- Gpr150 (G protein-coupled receptor 150): Gpr150<em1(IMPC)J>/Gpr150<em1(IMPC)J>
- Zdhhc5 (zinc finger, DHHC domain containing 5): Zdhhc5<tm1e.1(EUCOMM)Hmgu>/Zdhhc5<tm1e.1(EUCOMM)Hmgu>
- Elovl5 (ELOVL fatty acid elongase 5): Elovl5<em1(IMPC)Tcp>/Elovl5<em1(IMPC)Tcp>
